absent common myeloid progenitor cells
Mus musculus (genes given as human orthologs), Harmonizome dataset MPO Gene-Phenotype Associations

lack of progenitor cells committed to myeloid lineage, including the megakaryocyte and erythroid lineages (Mammalian Phenotype Ontology, MP_0000239)

Link: http://www.informatics.jax.org/searches/Phat.cgi?id=MP:0000239
Set type: phenotype
Association: gene-phenotype associations from phenotyping studies of knockout mice
Measurement: association by various assays depending on phenotype

Genes (14):
- ADAR (adenosine deaminase RNA specific)
- ATF4 (activating transcription factor 4)
- BUB1B (BUB1 mitotic checkpoint serine/threonine kinase B)
- CEBPA (CCAAT enhancer binding protein alpha)
- FANCC (FA complementation group C)
- HIP1 (huntingtin interacting protein 1)
- JAK2 (Janus kinase 2)
- KAT6A (lysine acetyltransferase 6A)
- MEIS1 (Meis homeobox 1)
- MYB (MYB proto-oncogene, transcription factor)
- MYC (MYC proto-oncogene, bHLH transcription factor)
- PBX1 (PBX homeobox 1)
- SPI1 (Spi-1 proto-oncogene)
- TAL1 (TAL bHLH transcription factor 1, erythroid differentiation factor)
